GOBP_SINOATRIAL_NODE_CELL_DIFFERENTIATION
Mus musculus, MSigDB 2026.2.Mm, GO biological process

sinoatrial node cell differentiation

Exact source: GO:0060921

Members (7):
- Isl1 (ISL1 transcription factor, LIM/homeodomain)
- Mesp1 (mesoderm posterior 1)
- Popdc1 (popeye domain cAMP effector 1)
- Popdc2 (popeye domain containing 2)
- Shox2 (SHOX homeobox 2)
- Tbx18 (T-box18)
- Tbx3 (T-box 3)
